# Amphetamine

Organism: Homo sapiens
Source: Harmonizome dataset HMDB Metabolites of Enzymes
Set type: metabolite
Association: protein-metabolite associations by manual literature curation
Measurement: association by literature curation

An amphetamine, the parent of the class of amphetamines, having the structure 1-phenylpropan-2-amine. It exists as a racemate. (Chemical Entities of Biological Interest Ontology, CHEBI_2679)

Genes (8):
SLC22A3, CYP2A6, SLC6A3, SLC18A2, TAAR1, CARTPT, SLC22A5, CYP2D6

Link: http://www.hmdb.ca/metabolites/HMDB14328
